Gene list: UBR3
Species: Homo sapiens
Database: Enrichr library BioPlex 2017
Set type: proteins that physically interact with the named protein or belong to its complex
Resource: http://bioplex.hms.harvard.edu/

Genes (26):
ABI2, IFNA5, IFNA21, FAHD1, CIRSR, NAGPA, LDLRAD4, PTPRK, HLA-DRB5, WNT1, RBM18, ZSCAN32, IFNA2, AHDC1, SCYL1, IFNA10, CRP, FAM219A, HOXB7, BMERB1, GLRA2, IFNA8, SPINT2, TP53AIP1, SAXO5,
HSPB6
